Organism: Rattus norvegicus
Source: Rat Genome Database disease ontology annotations
Evidence codes: ISO sequence orthology

Genes annotated directly (50):
- Hexa (hexosaminidase subunit alpha): ISO from ClinVar PMID:12108829
- Col5a1 (collagen type V alpha 1 chain): ISO from ClinVar PMID:25741868
- Adnp (activity-dependent neuroprotector homeobox): ISO from ClinVar PMID:24531329
- Scaf4 (SR-related CTD-associated factor 4): ISO from ClinVar PMID:25741868
- Tnxb (tenascin XB): ISO from ClinVar PMID:25741868
- Pomt2 (protein-O-mannosyltransferase 2): ISO from ClinVar PMID:28492532
- Opa3 (outer mitochondrial membrane lipid metabolism regulator OPA3): ISO from ClinVar PMID:25741868
- Kcna1 (potassium voltage-gated channel subfamily A member 1): ISO from ClinVar PMID:28492532
- Ano5 (anoctamin 5): ISO from ClinVar PMID:28492532
- Mrpl3 (mitochondrial ribosomal protein L3): ISO from ClinVar PMID:28492532
- Acadm (acyl-CoA dehydrogenase medium chain): ISO from ClinVar PMID:11346377
- Mgme1 (mitochondrial genome maintenance exonuclease 1): ISO from ClinVar PMID:25058219
- Nsd1 (nuclear receptor binding SET domain protein 1): ISO from ClinVar PMID:15942875
- Cftr (CF transmembrane conductance regulator): ISO from ClinVar PMID:11186891
- Megf10 (multiple EGF-like domains 10): ISO from ClinVar PMID:25741868
- Col1a2 (collagen type I alpha 2 chain): ISO from ClinVar PMID:10027910
- Col1a1 (collagen type I alpha 1 chain): ISO from ClinVar PMID:16786509
- Gaa (alpha glucosidase): ISO from ClinVar PMID:11071489
- Kcnq2 (potassium voltage-gated channel subfamily Q member 2): ISO from ClinVar PMID:28492532
- Ehmt1 (euchromatic histone lysine methyltransferase 1): ISO from ClinVar PMID:25741868
- Ypel3 (yippee-like 3): ISO from ClinVar PMID:25741868
- Ears2 (glutamyl-tRNA synthetase 2, mitochondrial): ISO from ClinVar PMID:22492562
- Pik3ca (phosphatidylinositol-4,5-bisphosphate 3-kinase, catalytic subunit alpha): ISO from ClinVar PMID:27631024
- Slc6a8 (solute carrier family 6 member 8): ISO from ClinVar PMID:25741868
- Faslg (Fas ligand): ISO from ClinVar PMID:28492532
- Mars1 (methionyl-tRNA synthetase 1): ISO from ClinVar PMID:24103465
- Dysf (dysferlin): ISO from ClinVar PMID:17698709
- Tert (telomerase reverse transcriptase): ISO from ClinVar PMID:28492532
- Sbf1 (SET binding factor 1): ISO from ClinVar PMID:41737274
- Spop (speckle type BTB/POZ protein): ISO from ClinVar PMID:25741868
- Aldh18a1 (aldehyde dehydrogenase 18 family, member A1): ISO from ClinVar PMID:28492532
- Chit1 (chitinase 1): ISO from ClinVar PMID:25741868
- Chrnb2 (cholinergic receptor nicotinic beta 2 subunit): ISO from ClinVar PMID:26467025
- Myh11 (myosin heavy chain 11): ISO from ClinVar PMID:25741868
- Tgm1 (transglutaminase 1): ISO from ClinVar PMID:18948357
- Ptch1 (patched 1): ISO from ClinVar PMID:16301862
- Cdk13 (cyclin-dependent kinase 13): ISO from ClinVar PMID:25741868
- Dnajb6 (DnaJ heat shock protein family (Hsp40) member B6): ISO from ClinVar PMID:25741868
- Slc6a1 (solute carrier family 6 member 1): ISO from ClinVar PMID:28492532
- Gfer (growth factor, augmenter of liver regeneration): ISO from ClinVar PMID:25741868
- Mefv (MEFV innate immunity regulator, pyrin): ISO from ClinVar PMID:10090880
- Scn4a (sodium voltage-gated channel alpha subunit 4): ISO from ClinVar PMID:1310898
- Hbb-b1 (hemoglobin, beta adult major chain): ISO from ClinVar PMID:11830454
- Slc25a24 (solute carrier family 25 member 24): ISO from ClinVar PMID:25741868
- Magel2 (MAGE family member L2): ISO from ClinVar PMID:25473036
- Nlrp3 (NLR family, pyrin domain containing 3): ISO from ClinVar PMID:11687797
- Cebpa (CCAAT/enhancer binding protein alpha): ISO from ClinVar PMID:19731081
- Cat (catalase): ISO PMID:16718367
- Tlk2 (tousled-like kinase 2): ISO from ClinVar PMID:28492532
- Slc2a10 (solute carrier family 2 member 10): ISO from ClinVar PMID:17935213

Genes annotated directly: ISO from ClinVar (20):
- Agk (acylglycerol kinase)
- Ash1l (ASH1 like histone lysine methyltransferase)
- Asxl3 (ASXL transcriptional regulator 3)
- Eif5a (eukaryotic translation initiation factor 5A)
- Grin2d (glutamate ionotropic receptor NMDA type subunit 2D)
- Hnrnpu (heterogeneous nuclear ribonucleoprotein U)
- Hspb1 (heat shock protein family B (small) member 1)
- Kdm5b (lysine demethylase 5B)
- Kmt2e (lysine methyltransferase 2E)
- Ltbp4 (latent transforming growth factor beta binding protein 4)
- Matr3 (matrin 3)
- mt-Atp6 (ATP synthase 6, mitochondrial)
- mt-Cytb (cytochrome b, mitochondrial)
- Myo7b (myosin VIIb)
- Opa1 (OPA1, mitochondrial dynamin like GTPase)
- Pax9 (paired box 9)
- Pdx1 (pancreatic and duodenal homeobox 1)
- Qrich1 (glutamine-rich 1)
- Sms (spermine synthase)
- Son (SON DNA and RNA binding protein)

Further genes annotated to more specific terms (6):
Ca12 Nod2 Crlf1 Clcf1 Cldn10 Klhl7

Disease: Hyperhidrosis
Excessive sweating. In the localized type, the most frequent sites are the palms, soles, axillae, inguinal folds, and the perineal area. Its chief cause is thought to be emotional. Generalized hyperhidrosis may be induced by a hot, humid environment, by fever, or by vigorous exercise.
Identifier: DOID:9004062
Parent terms: is a sweat gland disease
Child terms with annotated genes: cold-induced sweating syndrome (4); HELIX syndrome (1); isolated hyperchlorhidrosis (1)
